# KLF6 (KLF transcription factor 6) (part 4 of 5)

Organism: Homo sapiens
Source: GTRD 20.06
Method: at least one ChIP-seq meta-cluster of the factor in the promoter, -1000 to +100 bp from the transcription start site

Bound genes, continued:
MIR200C, MIR203A, MIR205HG, MIR210, MIR210HG, MIR2113HG, MIR212, MIR219A1, MIR22HG, MIR23A, MIR27A, MIR300, MIR301B, MIR3124, MIR3142HG, MIR3143, MIR3178, MIR3180-4, MIR3180-5, MIR3181, MIR3188, MIR3189, MIR3190, MIR3195, MIR3197,
MIR3199-2, MIR31HG, MIR320A, MIR34AHG, MIR3613, MIR3646, MIR3649, MIR3651, MIR3659HG, MIR365BHG, MIR3661, MIR3663, MIR3678, MIR3684, MIR375, MIR378D2HG, MIR3912, MIR3913-1, MIR3926-2, MIR3928, MIR3936HG, MIR425, MIR4258, MIR429, MIR4425,
MIR4434, MIR4449, MIR4453HG, MIR4462, MIR4470, MIR4479, MIR4482, MIR4492, MIR449C, MIR4500HG, MIR4505, MIR4512, MIR4515, MIR4519, MIR4521, MIR4522, MIR4525, MIR4530, MIR4536-1, MIR4638, MIR4645, MIR4664, MIR4665, MIR4672, MIR4710,
MIR4725, MIR4726, MIR4727, MIR4733, MIR4733HG, MIR4734, MIR4742, MIR4754, MIR4757, MIR4767, MIR4774, MIR4999, MIR5091, MIR5093, MIR5094, MIR5188, MIR548AL, MIR548AW, MIR548H2, MIR5588, MIR5682, MIR5696, MIR5700, MIR5708, MIR574,
MIR587, MIR6068, MIR6076, MIR6078, MIR6080, MIR6081, MIR6089, MIR6090, MIR616, MIR618, MIR638, MIR6508, MIR6745, MIR6781, MIR6788, MIR6790, MIR6815, MIR6821, MIR6826, MIR6833, MIR6853, MIR6870, MIR6888, MIR7-3, MIR7-3HG,
MIR760, MIR762, MIR762HG, MIR7845, MIR7977, MIR8073, MIR9-3HG, MIR933, MIRLET7I, MIRLET7IHG, MIS12, MIS18A, MIS18BP1, MISFA, MISP3, MITD1, MITF, MIX23, MIXL1, MKI67, MKLN1, MKLN1-AS, MKNK1, MKNK2, MKRN1,
MKRN2OS, MKX, MLEC, MLF2, MLH1, MLKL, MLLT1, MLLT10, MLLT3, MLLT6, MLPH, MLST8, MLX, MLXIP, MLXIPL, MLYCD, MMAB, MMACHC, MMADHC, MMADHC-DT, MMD, MMP11, MMP12, MMP13, MMP14,
MMP15, MMP24OS, MMS19, MMS22L, MMUT, MNAT1, MND1, MNMIP1, MNT, MNX1, MOAP1, MOB1A, MOB3A, MOB3C, MOB4, MOCOS, MOCS2-DT, MOCS3, MOGAT1, MOGAT3, MOGS, MOK, MON1A, MON1B, MON2,
MORC2, MORC3, MORC4, MORF4L1, MORF4L2, MORN1, MORN4, MORN5, MOSMO, MOSPD1, MOSPD2, MOSPD3, MOV10, MOV10L1, MOXD1, MPC2, MPDU1, MPDU1-AS1, MPDZ, MPG, MPHOSPH10, MPHOSPH6, MPHOSPH8, MPHOSPH9, MPI,
MPLKIP, MPND, MPP3, MPPE1, MPRIP, MPST, MPV17, MPV17L, MPV17L2, MPZL1, MPZL2, MRAS, MRC2, MRE11, MREG, MRFAP1, MRFAP1L1, MRFAP1L2, MRGBP, MRI1, MRM1, MRM2, MRM3, MRNIP, MRNIP-DT,
MROH8, MRPL1, MRPL10, MRPL11, MRPL12, MRPL13, MRPL14, MRPL15, MRPL16, MRPL17, MRPL18, MRPL19, MRPL2, MRPL20, MRPL20-AS1, MRPL21, MRPL22, MRPL24, MRPL27, MRPL28, MRPL3, MRPL30, MRPL32, MRPL33, MRPL34,
MRPL35, MRPL36, MRPL37, MRPL38, MRPL39, MRPL4, MRPL40, MRPL42, MRPL43, MRPL44, MRPL45, MRPL46, MRPL48, MRPL49, MRPL50, MRPL51, MRPL52, MRPL53, MRPL54, MRPL55, MRPL57, MRPL58, MRPL9, MRPS10, MRPS11,
MRPS12, MRPS14, MRPS15, MRPS16, MRPS17, MRPS18A, MRPS18B, MRPS18C, MRPS2, MRPS21, MRPS22, MRPS23, MRPS24, MRPS25, MRPS26, MRPS27, MRPS30, MRPS30-DT, MRPS31, MRPS31P5, MRPS34, MRPS35, MRPS5, MRPS6, MRPS7,
MRPS9, MRRF, MRS2, MRTFA, MRTFB, MRTO4, MSANTD2, MSANTD2-AS1, MSANTD3, MSANTD4, MSC, MSC-AS1, MSH2, MSH3, MSH5, MSH5-SAPCD1, MSH6, MSI2, MSL1, MSL2, MSL3, MSLN, MSMO1, MSN, MSRB1,
MSRB2, MSRB3, MST1, MST1L, MSTO1, MSX1, MT-ATP6, MT-ATP8, MT-CO1, MT-CO2, MT-CO3, MT-ND1, MT-ND2, MT-ND4, MT-ND4L, MT-ND5, MT-RNR1, MT-RNR2, MT-TA, MT-TC, MT-TD, MT-TF, MT-TH, MT-TI, MT-TK,
MT-TL1, MT-TL2, MT-TM, MT-TN, MT-TP, MT-TQ, MT-TR, MT-TS1, MT-TS2, MT-TV, MT-TW, MT-TY, MT1E, MT1F, MT1X, MT2A, MTA1, MTA2, MTA3, MTAP, MTARC1, MTARC2, MTBP, MTCH1, MTCH2,
MTCL1, MTCL2, MTCO3P12, MTCP1, MTDH, MTERF1, MTERF2, MTERF3, MTERF4, MTF1, MTF2, MTFMT, MTFR1, MTFR1L, MTFR2, MTG1, MTG2, MTHFD1, MTHFD1L, MTHFD2, MTHFD2L, MTHFR, MTHFS, MTHFSD, MTIF2,
MTIF3, MTLN, MTM1, MTMR10, MTMR11, MTMR12, MTMR14, MTMR2, MTMR3, MTMR4, MTMR9, MTMR9LP, MTNAP1, MTND5P11, MTO1, MTOR, MTPAP, MTR, MTRES1, MTREX, MTRF1, MTRF1L, MTRFR, MTRR, MTSS1,
MTSS2, MTTP, MTURN, MTUS1, MTUS1-DT, MTX1, MTX2, MUC1, MUC12, MUC12-AS1, MUC13, MUC4, MUL1, MUS81, MUTYH, MVB12A, MVD, MVK, MVP, MX1, MXD1, MXD3, MXD4, MXI1, MXRA7,
MXRA8, MYADM, MYB, MYBBP1A, MYBL2, MYC, MYCBP, MYCBP2, MYCBP2-AS1, MYCBPAP, MYCL, MYD88, MYDGF, MYEOV, MYG1, MYH10, MYH8, MYH9, MYH9-DT, MYL11, MYL12-AS1, MYL12B, MYL5, MYL6, MYL6B,
MYL6B-AS1, MYLIP, MYNN, MYO10, MYO15A, MYO15B, MYO18A, MYO18B, MYO19, MYO1A, MYO1B, MYO1B-AS1, MYO1C, MYO1E, MYO5C, MYO6, MYO9A, MYOF, MYOM1, MYOM3, MYORG, MYOT, MYPOP, MYSM1, MZF1,
MZT1, MZT2A, MZT2B, N4BP1, N4BP2, N4BP2L2, NAA10, NAA15, NAA16, NAA20, NAA25, NAA30, NAA35, NAA38, NAA40, NAA50, NAA60, NAA80, NAB1, NAB2, NABP1, NABP2, NACA, NACC1, NADK,
NADK2, NADSYN1, NAE1, NAGA, NAGK, NAGLU, NAGPA, NAGS, NAIF1, NAMPT, NAMPT-AS1, NANOS1, NANOS3, NANP, NANS, NAP1L1, NAP1L4, NAPA, NAPB, NAPEPLD, NAPG, NAPRT, NARF, NARF-AS2, NARS2,
NAT10, NAT9, NATD1, NAV1, NAV2, NAXE, NBAS, NBDY, NBEA, NBEAL1, NBEAL2, NBN, NBPF1, NBPF11, NBPF12, NBPF15, NBPF19, NBPF25P, NBPF3, NBPF9, NBR1, NBR2, NCAPD2, NCAPD3, NCAPG,
NCAPG2, NCAPH, NCAPH2, NCBP2, NCBP2AS2, NCBP3, NCDN, NCEH1, NCK1, NCK1-DT, NCK2, NCKAP1, NCKIPSD, NCLN, NCOA1, NCOA2, NCOA3, NCOA4, NCOA5, NCOA6, NCOA7, NCOR1, NCOR2, NCR3LG1, NCS1,
NCSTN, NDC1, NDC80, NDE1, NDEL1, NDFIP2, NDFIP2-AS1, NDOR1, NDRG1, NDRG2, NDRG3, NDST2, NDUFA10, NDUFA11, NDUFA12, NDUFA13, NDUFA2, NDUFA5, NDUFA6, NDUFA6-DT, NDUFA7, NDUFA8, NDUFA9, NDUFAB1, NDUFAF1,
NDUFAF2, NDUFAF3, NDUFAF4, NDUFAF5, NDUFAF6, NDUFAF7, NDUFAF8, NDUFB10, NDUFB11, NDUFB2, NDUFB2-AS1, NDUFB3, NDUFB7, NDUFB8, NDUFB9, NDUFC1, NDUFC2, NDUFC2-KCTD14, NDUFS1, NDUFS2, NDUFS3, NDUFS4, NDUFS5, NDUFS6, NDUFS7,
NDUFS8, NDUFV1, NDUFV1-DT, NDUFV2-AS1, NDUFV3, NEAT1, NEBL, NECAB2, NECAB3, NECAP1, NECAP2, NECTIN1, NECTIN2, NECTIN3, NEDD1, NEDD4, NEDD4L, NEDD9, NEIL1, NEIL2, NEIL3, NEK1, NEK10, NEK11, NEK2,
NEK2-DT, NEK3, NEK4, NEK5, NEK6, NEK7, NEK8, NEK9, NELFA, NELFB, NELFCD, NELFE, NEMF, NEMP1, NEMP2, NEMP2-DT, NENF, NEO1, NEPRO-AS1, NES, NET1, NEU1, NEU4, NEURL1B, NEURL2,
NEURL3, NEURL4, NEUROD4, NF1, NF2, NFAT5, NFATC2, NFATC2IP, NFATC3, NFATC4, NFE2L1, NFE2L1-DT, NFE2L2, NFIA, NFIB, NFIC, NFIL3, NFKB1, NFKB2, NFKBIA, NFKBIB, NFKBID, NFKBIE, NFKBIL1, NFKBIZ,
NFRKB, NFS1, NFU1, NFX1, NFXL1, NFYB, NFYC, NGDN, NGEF, NGFR, NGLY1, NGRN, NHEJ1, NHERF1, NHLRC1, NHLRC2, NHLRC3, NHP2, NHS, NHSL1, NHSL3, NIBAN2, NICN1, NICOL1, NIF3L1,
NIFK, NIFK-AS1, NINJ1, NINL, NIP7, NIPA1, NIPA2, NIPAL1, NIPAL3, NIPBL, NIPSNAP1, NIPSNAP2, NIPSNAP3B, NISCH, NIT1, NIT2, NKAIN1, NKAIN4, NKAPD1, NKAPP1, NKD1, NKILA, NKIRAS1, NKIRAS2, NKPD1,
NKRF, NKTR, NKX2-1, NKX3-2, NLE1, NLGN2, NLK, NLN, NLRC5, NLRP1, NLRP14, NLRX1, NMB, NMBR, NMD3, NME1, NME1-NME2, NME2, NME6, NME7, NME9, NMNAT1, NMNAT3, NMRAL1, NMT1,
NMT2, NMUR1, NNMT, NNT, NOA1, NOAZFP, NOB1, NOC2L, NOC3L, NOC4L, NOCT, NOD1, NOL10, NOL11, NOL12, NOL3, NOL4, NOL4L, NOL6, NOL7, NOL8, NOL9, NOLC1, NOM1, NOMO1,
NOMO3, NONO, NOP10, NOP14, NOP16, NOP2, NOP53, NOP56, NOP58, NOP9, NORAD, NOS3, NOSIP, NOSTRIN, NOTCH2, NOTCH2NLA, NOTUM, NOVA1, NOVA1-DT, NOXA1, NOXO1, NPAS1, NPAT, NPC1, NPC2,
NPDC1, NPEPPSP1, NPHP1, NPHP3, NPHP3-ACAD11, NPHP3-AS1, NPHP4, NPIPB2, NPL, NPLOC4, NPM1, NPM3, NPPA-AS1, NPPB, NPR1, NPRL2, NPRL3, NPTN, NPTXR, NPW, NPY1R, NQO1, NQO1-DT, NQO2, NQO2-AS1,
NR0B2, NR1D1, NR1D2, NR1H2, NR1H3, NR1H4, NR2C1, NR2C2, NR2C2AP, NR2F1, NR2F1-AS1, NR2F2, NR2F6, NR3C1, NR4A1, NR4A2, NR4A3, NR6A1, NRAS, NRAV, NRBP1, NRBP2, NRDC, NRDE2, NREP,
NRF1, NRIP1, NRL, NRM, NRN1L, NRP1, NRP2, NRSN2, NRSN2-AS1, NRXN2, NSA2, NSD1, NSD2, NSD3, NSDHL, NSFL1C, NSG2, NSL1, NSMAF, NSMCE2, NSMCE3, NSMCE4A, NSMF, NSRP1, NSUN2,
NSUN3, NSUN4, NSUN5, NSUN6, NT5C, NT5C2, NT5C3A, NT5C3B, NT5DC2, NT5DC3, NT5M, NTAN1, NTAQ1, NTHL1, NTMT1, NTNG1, NTPCR, NTSR1, NUB1, NUBP1, NUBPL, NUCB1, NUCB2, NUCKS1, NUDC,
NUDCD1, NUDCD2, NUDCD3, NUDT1, NUDT14, NUDT16, NUDT16-DT, NUDT16L1, NUDT17, NUDT18, NUDT19, NUDT2, NUDT21, NUDT22, NUDT3, NUDT4, NUDT5, NUDT6, NUDT7, NUDT8, NUDT9, NUF2, NUFIP1, NUFIP2, NUMA1,
NUMBL, NUP107, NUP133, NUP153, NUP155, NUP160, NUP188, NUP205, NUP210, NUP214, NUP35, NUP42, NUP43, NUP50, NUP50-DT, NUP54, NUP58, NUP62, NUP62CL, NUP85, NUP93, NUP93-DT, NUP98, NUS1, NUSAP1,
NUTF2, NUTM1, NUTM2A-AS1, NUTM2B-AS1, NVL, NXF1, NXN, NXNL2, NXPE3, NXPH1, NXPH4, NXT1, NXT2, NYAP1, OAF, OAS1, OAS3, OAT, OAZ1, OAZ2, OAZ3, OBSL1, OCEL1, OCIAD1, OCIAD2,
OCLN, ODAD1, ODAD3, ODAD4, ODC1, ODF2, ODF2L, ODR4, OFD1, OGA, OGDH, OGDHL, OGFOD1, OGFOD2, OGFOD3, OGFR, OGFR-AS1, OGFRL1, OGG1, OGT, OIP5, OIP5-AS1, OLA1, OLAH, OLFM1,
OLFM2, OLFM3, OLFML2A, OLFML2B, OLMALINC, OMA1, ONECUT1, ONECUT2, OOEP, OPA1, OPA3, OPHN1, OPLAH, OPN3, OPN5, OPRM1, OPTN, OR2U2P, OR4A16, OR6J1, ORAI1, ORAI2, ORAI3, ORC1, ORC2,
ORC3, ORC4, ORC5, ORC6, ORM1, ORM2, ORMDL1, ORMDL2, ORMDL3, OS9, OSBP, OSBP2, OSBPL10, OSBPL11, OSBPL3, OSBPL6, OSBPL7, OSBPL8, OSBPL9, OSCP1, OSER1, OSER1-DT, OSGEP, OSGEPL1, OSGEPL1-AS1,
OSGIN1, OSGIN2, OSMR, OSR2, OST4, OSTC, OSTM1, OTOP2, OTUB1, OTUD1, OTUD3, OTUD4, OTUD5, OTUD6B, OTUD6B-AS1, OTUD7B, OTULIN, OTULIN-DT, OTX1, OVCA2, OVGP1, OXA1L, OXA1L-DT, OXCT1, OXLD1,
OXNAD1, OXSM, OXSR1, P2RX4, P2RX6, P2RX7, P2RY6, P2RY8, P3H1, P3H2, P3H2-AS1, P3H3, P3H4, P4HA1, P4HA2, P4HB, P4HTM, PA2G4, PAAF1, PABPC1, PABPC1L, PABPC4, PABPN1, PACC1, PACRG,
PACRGL, PACS1, PACSIN2, PACSIN3, PADI4, PAF1, PAFAH1B1, PAFAH1B2, PAFAH1B2P2, PAFAH1B3, PAFAH2, PAG1, PAH, PAICS, PAIP1, PAIP2, PAIP2B, PAK1, PAK1IP1, PAK2, PAK4, PALB2, PALM, PALMD, PALS1,
PALS2, PAM16, PAN2, PAN3, PANK1, PANK1-AS1, PANK2, PANK3, PANK4, PANX1, PANX2, PAOX, PAPOLA, PAPOLG, PAPSS1, PAPSS2, PAQR4, PAQR8, PAQR9, PAQR9-AS1, PARAIL, PARD3, PARD3B, PARD6A, PARD6B,
PARG, PARGP1, PARK7, PARL, PARN, PARP1, PARP10, PARP12, PARP14, PARP16, PARP2, PARP3, PARP4, PARP6, PARP9, PARS2, PARVA, PARVB, PASK, PATJ, PATL1, PATL1-DT, PATL2, PATZ1, PAWR,
PAX8, PAX8-AS1, PAX9, PAXBP1, PAXBP1-AS1, PAXIP1, PAXIP1-DT, PBDC1, PBK, PBLD, PBRM1, PBX1, PBX2, PBX3, PBX4, PC, PCAT19, PCAT7, PCBD1, PCBD2, PCBP1, PCBP1-AS1, PCBP2, PCBP4, PCCA,
PCCB, PCDH1, PCDH7, PCDHAC1, PCDHB16, PCDHB17P, PCDHB2, PCDHGA9, PCDHGB1, PCDHGB2, PCED1A, PCF11, PCGF1, PCGF2, PCGF3, PCGF3-AS1, PCGF5, PCGF6, PCID2, PCIF1, PCK1, PCK2, PCLAF, PCLO, PCM1,
PCMT1, PCMTD1, PCMTD2, PCNA, PCNP, PCNT, PCNX1, PCNX3, PCNX4, PCNX4-DT, PCOLCE, PCOLCE-AS1, PCSK1, PCSK4, PCSK5, PCSK7, PCSK9, PCTP, PCYOX1, PCYOX1L, PCYT1A, PCYT2, PDAP1, PDCD1, PDCD10,
PDCD11, PDCD2, PDCD2L, PDCD4, PDCD5, PDCD6, PDCD6IP, PDCD6IPP2, PDCD7, PDCL, PDCL3, PDE11A, PDE2A, PDE2A-AS1, PDE3B, PDE4C, PDE4D, PDE4D-AS1, PDE4DIP, PDE4DIPP6, PDE6B, PDE6D, PDE7A, PDE8A, PDE9A,
PDF, PDGFA, PDGFA-DT, PDGFB, PDGFC, PDGFRB, PDHA1, PDHB, PDHX, PDIA3, PDIA4, PDIA5, PDIA6, PDIK1L, PDK1, PDK2, PDK3, PDK4, PDLIM1, PDLIM3, PDLIM4, PDLIM5, PDLIM7, PDP1, PDP2,
PDPK1, PDPR, PDPR2P, PDRG1, PDS5A, PDSS1, PDSS2, PDXDC1, PDXDC2P, PDXK, PDXP, PDXP-DT, PDZD11, PDZD7, PDZD8, PDZD9, PDZK1IP1, PEA15, PEAK1, PEAK3, PECR, PEDS1, PEDS1-UBE2V1, PEF1, PEG10,
PELATON, PELI1, PELI2, PELI3, PELO, PELO-AS1, PELP1, PELP1-DT, PEMT, PEPD, PER1, PER2, PER3, PERP, PES1, PET100, PET117, PEX1, PEX10, PEX11A, PEX11B, PEX12, PEX13, PEX14, PEX16,
PEX19, PEX2, PEX26, PEX3, PEX39, PEX5, PEX5L, PEX6, PEX7, PFAS, PFDN1, PFDN2, PFDN4, PFDN5, PFDN6, PFKFB2, PFKFB3, PFKFB3-AS1, PFKFB4, PFKM, PFKP, PFN1, PFN2, PFN4, PGAM1,
PGAM5, PGAP1, PGAP2, PGAP3, PGBD1, PGBD2, PGBD4, PGBD5, PGCKA1, PGD, PGF, PGGHG, PGGT1B, PGK1, PGLS, PGLS-DT, PGM1, PGM2, PGM2L1, PGM3, PGP, PGRMC2, PGS1, PHACTR2, PHACTR4,
PHAF1, PHAX, PHB1, PHB2, PHC1, PHC2, PHETA2, PHF1, PHF10, PHF11, PHF12, PHF13, PHF14, PHF19, PHF2, PHF20, PHF20L1, PHF21A, PHF23, PHF3, PHF5A, PHF7, PHF8, PHGDH, PHIP,
PHKA2, PHKB, PHKG2, PHLDA1, PHLDA2, PHLDA3, PHLDB1, PHLDB2, PHLDB3, PHLPP1, PHLPP2, PHOSPHO1, PHOSPHO2, PHPT1, PHRF1, PHTF1, PHTF2, PHYH, PHYHD1, PHYHIP, PHYKPL, PI4K2B, PI4KA, PI4KAP1, PI4KB,
PIAS3, PIAS4, PIBF1, PICALM, PICART1, PIDD1, PIERCE1, PIERCE2, PIEZO1, PIEZO2, PIF1, PIGA, PIGB, PIGBOS1, PIGC, PIGF, PIGG, PIGH, PIGK, PIGL, PIGM, PIGN, PIGO, PIGO-AS1, PIGP,
PIGQ, PIGS, PIGT, PIGU, PIGV, PIGW, PIGX, PIGZ, PIH1D2, PIK3C2A, PIK3C2B, PIK3C3, PIK3CA, PIK3CA-DT, PIK3CB, PIK3CD, PIK3CD-AS2, PIK3IP1, PIK3R1, PIK3R2, PIK3R3, PIK3R4, PIKFYVE, PIM1, PIM3,
PIMREG, PIN1, PIN1-DT, PIN4, PINK1, PINX1, PIP4K2A, PIP4K2B, PIP4K2C, PIP4P1, PIP4P2, PIP5K1A, PIP5K1B, PIP5K1C, PIPOX, PISD, PITHD1, PITPNA, PITPNA-AS1, PITPNB, PITPNC1, PITPNM1, PITPNM2, PITRM1, PITX1,
PITX1-AS1, PITX3, PIWIL2, PIWIL4, PJA1, PJA2, PJVK, PKD1, PKD1L2, PKD1P6, PKD2, PKDCC, PKIA, PKIB, PKIG, PKLR, PKM, PKMP3, PKMYT1, PKN1, PKN2, PKN3, PKNOX1, PKP3, PKP4,
PLA2G12A, PLA2G4B, PLA2G4C, PLA2G4D, PLA2G4E-AS1, PLA2G6, PLAA, PLAAT5, PLAC8, PLAG1, PLAGL2, PLAU, PLAUR, PLBD2, PLCB4, PLCD1, PLCD3, PLCG1, PLCG1-AS1, PLCH1, PLCXD1, PLCXD2, PLD1, PLD2, PLD3,
PLD6, PLEC, PLEK2, PLEKHA1, PLEKHA2, PLEKHA4, PLEKHA5, PLEKHA6, PLEKHA7, PLEKHA8, PLEKHA8P1, PLEKHB2, PLEKHF2, PLEKHG2, PLEKHG3, PLEKHG4, PLEKHG4B, PLEKHG5, PLEKHH1, PLEKHH2, PLEKHH3, PLEKHJ1, PLEKHM1, PLEKHM1P1, PLEKHM2,
PLEKHM3, PLEKHN1, PLEKHO2, PLGRKT, PLIN2, PLIN3, PLIN4, PLK1, PLK2, PLK3, PLK4, PLLP, PLOD1, PLOD2, PLOD3, PLPBP, PLPP1, PLPP4, PLPP5, PLPP6, PLPPR1, PLPPR2, PLRG1, PLS1, PLS3,
PLSCR1, PLSCR3, PLSCR4, PLTP, PLXDC1, PLXNA3, PLXNB1, PLXNB2, PLXNB3, PMEL, PMEPA1, PMF1, PMF1-BGLAP, PMM1, PMP22, PMPCA, PMPCB, PMS1, PMS2, PMS2CL, PMS2P3, PMS2P4, PMS2P7, PMVK, PNCK,
PNISR, PNKD, PNKP, PNMT, PNN, PNO1, PNP, PNPLA2, PNPLA3, PNPLA4, PNPLA6, PNPLA7, PNPLA8, PNPO, PNPT1, PNRC1, PNRC1-DT, PNRC2, POC1A, POC1B-GALNT4, POC5, PODXL2, POF1B, POFUT1, POFUT2,
POFUT3, POFUT4, POGK, POGLUT1, POGLUT2, POGZ, POLA1, POLA2, POLD1, POLD2, POLD3, POLD4, POLDIP2, POLDIP3, POLE, POLE2, POLE3, POLE4, POLG, POLG-DT, POLG2, POLH, POLI, POLK, POLL,
POLM, POLN, POLQ, POLR1A, POLR1B, POLR1C, POLR1E, POLR1F, POLR1G, POLR1H, POLR1HASP, POLR2B, POLR2C, POLR2D, POLR2F, POLR2F-AS1, POLR2G, POLR2H, POLR2I, POLR2J, POLR2J3-UPK3BL2, POLR2J4, POLR2K, POLR2L, POLR2M,
POLR3A, POLR3B, POLR3C, POLR3D, POLR3E, POLR3F, POLR3G, POLR3H, POLR3K, POLRMT, POM121, POM121C, POMGNT1, POMP, POMT2, POMZP3, PON2, PON3, POP1, POP4, POP7, POR, POT1, POTEF, POU2AF1,
POU2F1, POU2F2, POU2F3, POU3F1, POU4F1, POU6F1, POU6F2, PPA1, PPA2, PPAN, PPAN-P2RY11, PPARA, PPARD, PPARG, PPARGC1A, PPARGC1B, PPAT, PPCDC, PPCS, PPDPF, PPFIA1, PPFIA3, PPFIA4, PPFIBP1, PPFIBP2,
PPHLN1, PPIA, PPIAP51, PPIAP52, PPIAP68, PPIB, PPIC, PPID, PPIE, PPIF, PPIG, PPIH, PPIL1, PPIL2, PPIL3, PPIL4, PPIP5K2, PPM1B, PPM1D, PPM1E, PPM1F, PPM1G, PPM1H, PPM1J, PPM1K,
PPM1K-DT, PPM1L, PPM1M, PPM1N, PPME1, PPOX, PPP1CA, PPP1CB, PPP1CC, PPP1R10, PPP1R11, PPP1R12A, PPP1R12A-AS1, PPP1R12B, PPP1R12C, PPP1R13B, PPP1R13L, PPP1R14B, PPP1R14B-AS1, PPP1R14C, PPP1R15A, PPP1R15B, PPP1R16A, PPP1R18, PPP1R1B,
PPP1R2, PPP1R21, PPP1R26, PPP1R26-AS1, PPP1R35, PPP1R35-AS1, PPP1R36, PPP1R37, PPP1R3C, PPP1R3D, PPP1R3E, PPP1R3F, PPP1R42, PPP1R7, PPP1R8, PPP1R9A, PPP1R9B, PPP2CA, PPP2CB, PPP2R1A, PPP2R1B, PPP2R2A, PPP2R2D, PPP2R3A, PPP2R3B,
PPP2R5A, PPP2R5B, PPP2R5C, PPP2R5E, PPP3CA, PPP3CA-DT, PPP3CB, PPP3CB-AS1, PPP3CC, PPP3R1, PPP4C, PPP4R1, PPP4R2, PPP4R3A, PPP4R3B, PPP4R3B-DT, PPP4R4, PPP5C, PPP5D1P, PPP6C, PPP6R1, PPP6R3, PPRC1, PPT1, PPT2,
PPT2-EGFL8, PPTC7, PPWD1, PQBP1, PRADC1, PRAF2, PRAG1, PRANCR, PRC1, PRC1-AS1, PRCC, PRCP, PRDM1, PRDM10, PRDM10-DT, PRDM11, PRDM15, PRDM16, PRDM16-DT, PRDM2, PRDM4, PRDM8, PRDX1, PRDX2, PRDX3,
PRDX4, PRDX5, PREB, PRECSIT, PRELID1, PRELID2, PRELID3B, PRELID3BP5, PREP, PREPL, PREX1, PRH1, PRH1-PRR4, PRICKLE1, PRICKLE2, PRICKLE3, PRIM1, PRIM2, PRIMPOL, PRKAA1, PRKAB1, PRKAB1-AS1, PRKAB2, PRKACA, PRKAG1,
PRKAG2, PRKAR1A, PRKAR2A, PRKAR2A-AS1, PRKCA, PRKCD, PRKCE, PRKCG, PRKCH, PRKCI, PRKCQ, PRKCQ-AS1, PRKCSH, PRKCZ-DT, PRKD1, PRKD2, PRKD3, PRKD3-DT, PRKDC, PRKG1-AS1, PRKG2, PRKN, PRKRA, PRKRIP1, PRKX,
PRKY, PRLHR, PRLR, PRMT1, PRMT2, PRMT2IP, PRMT3, PRMT5, PRMT5-DT, PRMT6, PRMT7, PRMT9, PRNP, PRO1804, PROCA1, PROCR, PRODH2, PROM2, PRORSD1P, PROSER1, PROSER2, PROSER2-AS1, PROSER3, PROX1, PROX1-AS1,
PRP4K, PRPF18, PRPF19, PRPF3, PRPF38A, PRPF39, PRPF39-DT, PRPF4, PRPF40A, PRPF40B, PRPF6, PRPF8, PRPH, PRPSAP1, PRPSAP2, PRR11, PRR13, PRR14L, PRR15, PRR16, PRR3, PRR36, PRR4, PRR5, PRR5-ARHGAP8,
PRR7, PRRC1, PRRC2A, PRRC2B, PRRC2C, PRRG1, PRRG2, PRRT1, PRRT1B, PRRT3-AS1, PRSS16, PRSS22, PRSS23, PRSS27, PRSS35, PRTG, PRUNE1, PRXL2A, PRXL2B, PRXL2C, PSAP, PSAT1, PSCA, PSD, PSD2-AS1,
PSD3, PSD4, PSEN1, PSEN2, PSENEN, PSG5, PSIP1, PSMA1, PSMA2, PSMA3, PSMA3-AS1, PSMA4, PSMA5, PSMA6, PSMA7, PSMB1, PSMB10, PSMB3, PSMB4, PSMB5, PSMB6, PSMB7, PSMB8, PSMB8-AS1, PSMB9,
PSMC1, PSMC2, PSMC3, PSMC3IP, PSMC4, PSMC5, PSMC6, PSMD1, PSMD10, PSMD11, PSMD12, PSMD13, PSMD14, PSMD14-DT, PSMD2, PSMD3, PSMD4, PSMD5, PSMD6, PSMD7, PSMD7-DT, PSMD8, PSMD9, PSME1, PSME2,
PSME3, PSME3IP1, PSME4, PSMF1, PSMG1, PSMG2, PSMG3, PSMG3-AS1, PSMG4, PSORS1C1, PSPH, PSRC1, PSTK, PSTPIP1, PTAR1, PTBP1, PTBP3, PTCD1, PTCD2, PTCD3, PTCH1, PTCH2, PTDSS1, PTDSS2, PTEN,
PTER, PTGER2, PTGER4, PTGES, PTGES2, PTGES2-DT, PTGES3, PTGES3L, PTGES3L-AARSD1, PTGFR, PTGFRN, PTGR1, PTGR2, PTGR3, PTGS2, PTHLH, PTK2, PTK2B, PTK6, PTK7, PTMA, PTMS, PTOV1, PTOV1-AS1, PTP4A1,
PTP4A2, PTP4A3, PTPA, PTPDC1, PTPMT1, PTPN1, PTPN11, PTPN12, PTPN13, PTPN14, PTPN18, PTPN23, PTPN23-DT, PTPN4, PTPN6, PTPN9, PTPRA, PTPRF, PTPRG, PTPRG-AS1, PTPRH, PTPRJ, PTPRK, PTPRM, PTPRN,
PTPRN2, PTPRS, PTRH1, PTRH2, PTRHD1, PTS, PTTG1, PTTG1IP, PUDP, PUF60, PUM1, PUM2, PUM3, PURA, PURB, PURG, PURPL, PUS1, PUS10, PUS7, PUS7L, PUSL1, PVR, PVT1, PWP1,
PWP2, PWWP2A, PWWP2B, PWWP3A, PXDC1, PXDN, PXK, PXMP2, PXMP4, PXN, PXN-AS1, PXT1, PXYLP1, PYCR1, PYCR2, PYCR3, PYGB, PYGL, PYGO2, PYM1, PYROXD1, PYROXD2, PYURF, PYY, QARS1,
QDPR, QKI, QNG1, QPCTL, QRFPR, QRICH1, QRSL1, QSER1, QSOX1, QSOX2, QTGAL, QTMAN, QTRT1, QTRT2, R3HCC1, R3HCC1L, R3HDM1, R3HDM2, R3HDM2-DT, R3HDM4, R3HDML-AS1, RAB10, RAB11A, RAB11B, RAB11B-AS1,
RAB11FIP1, RAB11FIP2, RAB11FIP3, RAB11FIP4, RAB11FIP5, RAB13, RAB14, RAB15, RAB17, RAB17-DT, RAB18, RAB19, RAB1A, RAB1B, RAB20, RAB21, RAB22A, RAB23, RAB24, RAB25, RAB26, RAB27A, RAB28, RAB2A, RAB2B,
RAB30, RAB30-DT, RAB31, RAB33B, RAB33B-AS1, RAB34, RAB35, RAB35-AS1, RAB36, RAB37, RAB39A, RAB3A, RAB3C, RAB3D, RAB3GAP1, RAB3GAP2, RAB3IL1, RAB3IP, RAB3IP-DT, RAB40B, RAB40C, RAB42, RAB43, RAB4A, RAB4A-AS1,
RAB4B, RAB5A, RAB5B, RAB5C, RAB5IF, RAB6A, RAB7A, RAB8A, RAB8B, RABAC1, RABEP1, RABEP2, RABEPK, RABGAP1L, RABGAP1L-DT, RABGEF1, RABGGTA, RABGGTB, RABL2A, RABL2B, RABL3, RABL6, RAC1, RAC3, RACGAP1,
RACK1, RAD1, RAD17, RAD18, RAD21, RAD21-AS1, RAD23A, RAD23B, RAD50, RAD51, RAD51-AS1, RAD51AP1, RAD51B, RAD51C, RAD51D, RAD52, RAD54B, RAD54L, RAD9A, RAD9B, RADIL, RADX, RAE1, RAET1E-AS1, RAET1K,
RAET1L, RAF1, RAG1, RAI1, RAI14, RALA, RALB, RALBP1, RALGAPA1, RALGAPA1P1, RALGAPA2, RALGAPB, RALGDS, RALGPS2, RALY, RAMP1, RAN, RANBP1, RANBP10, RANBP2, RANBP3, RANBP3-DT, RANBP9, RANGAP1, RANGRF,
RAP1A, RAP1B, RAP1GAP, RAP1GDS1, RAP2A, RAP2B, RAP2C, RAPGEF1, RAPGEF3, RAPGEF5, RAPGEF6, RAPH1, RARA, RARG, RARS1, RARS2, RASA1, RASA2, RASA3, RASAL1, RASAL2-AS1, RASD1, RASGEF1B, RASGEF1C, RASGRF1,
RASGRP3, RASIP1, RASL10A, RASL10B, RASL11B, RASSF1, RASSF1-AS1, RASSF10, RASSF3, RASSF3-AS1, RASSF4, RASSF5, RASSF6, RASSF7, RASSF8, RASSF8-AS1, RAVER1, RAVER2, RB1, RB1-DT, RB1CC1, RBAK, RBAK-RBAKDN, RBBP4, RBBP5,
RBBP6, RBBP7, RBBP8, RBBP9, RBCK1, RBFA, RBFOX2, RBIS, RBKS, RBL2, RBM10, RBM12, RBM12B, RBM12B-DT, RBM14, RBM14-RBM4, RBM15, RBM15-AS1, RBM15B, RBM17, RBM18, RBM19, RBM22, RBM23, RBM24,
RBM25, RBM26, RBM26-AS1, RBM27, RBM27-POU4F3, RBM28, RBM3, RBM33, RBM33-DT, RBM34, RBM38, RBM39, RBM4, RBM42, RBM43, RBM45, RBM47, RBM48, RBM4B, RBM5, RBM6, RBM7, RBM8A, RBMS1, RBMX,
RBMX2, RBMXL1, RBP7, RBPJ, RBPMS, RBPMS-AS1, RBSN, RBX1, RC3H1, RC3H2, RCAN1, RCAN3, RCBTB1, RCBTB2, RCC1, RCC1L, RCC2, RCCD1, RCE1, RCHY1, RCL1, RCN1, RCN2, RCN3, RCOR1,
RCOR2, RCOR3, RDH10-AS1, RDH11, RDH13, RDH5, RDM1P5, RDX, RECQL, RECQL5, REEP3, REEP4, REEP5, REEP6, REL, REL-DT, RELA, RELB, RELCH, RELL1, RELL2, RELN, RELT, REPIN1, REPS1,
RER1, RERE, RERG, RESF1, RESP18, REST, RETREG2, RETREG3, RETSAT, REV1, REV3L, REX1BD, REXO1, REXO2, REXO4, REXO5, RF02164, RFC1, RFC2, RFC3, RFC4, RFC5, RFESD, RFFL, RFK,
RFNG, RFT1, RFWD3, RFX1, RFX2, RFX3, RFX5, RFX5-AS1, RFXANK, RFXAP, RGCC, RGL1, RGL2, RGL3, RGMB, RGMB-AS1, RGN, RGP1, RGPD8, RGS10, RGS12, RGS14, RGS17, RGS2, RGS20,
RGS3, RGS5, RGS5-AS1, RGS6, RGS9, RGS9BP, RHBDD1, RHBDD2, RHBDD3, RHBDF1, RHBDF2, RHBG, RHCE, RHEB, RHEBL1, RHEX, RHNO1, RHOA, RHOB, RHOBTB1, RHOBTB2, RHOBTB3, RHOC, RHOD, RHOF,
RHOG, RHOQ, RHOT1, RHOT2, RHPN2, RIBC1, RIBC2, RIC8A, RIC8B, RICTOR, RIDA, RIF1, RIGI, RILP, RILPL1, RIMOC1, RIN1, RIN2, RING1, RINT1, RIOK1, RIOK2, RIOK3, RIOX1, RIOX2,
RIPK1, RIPK2, RIPK4, RIPOR1, RIPOR3-AS1, RIT1, RITA1, RLF, RLIG1, RLIM, RMC1, RMDN1, RMDN2, RMDN3, RMI1, RMI2, RMND1, RMND5A, RMND5B, RMP24, RMP64, RMRP, RN7SK, RN7SKP114, RN7SKP152,
RN7SKP155, RN7SKP16, RN7SKP193, RN7SKP92, RN7SL1, RN7SL111P, RN7SL2, RN7SL3, RN7SL346P, RN7SL356P, RN7SL36P, RN7SL525P, RN7SL684P, RN7SL688P, RN7SL736P, RN7SL776P, RN7SL832P, RNA5S11, RNA5S12, RNA5S17, RNA5SP146, RNA5SP155, RNA5SP176, RNA5SP18, RNA5SP21,
RNA5SP283, RNA5SP304, RNA5SP305, RNA5SP323, RNA5SP382, RNA5SP60, RNA5SP80, RNASE11, RNASE2, RNASE4, RNASEH1, RNASEH1-DT, RNASEH2A, RNASEH2B, RNASEH2C, RNASEL, RNASET2, RND1, RND2, RND3, RNF10, RNF103, RNF103-CHMP3, RNF11, RNF113A,
RNF114, RNF115, RNF121, RNF123, RNF126, RNF128, RNF13, RNF130, RNF135, RNF138, RNF139, RNF139-DT, RNF14, RNF141, RNF144B, RNF145, RNF146, RNF149, RNF157, RNF157-AS1, RNF166, RNF167, RNF168, RNF169, RNF170,
RNF181, RNF185, RNF186, RNF187, RNF19A, RNF19B, RNF2, RNF207, RNF212, RNF213, RNF213-AS1, RNF214, RNF215, RNF216, RNF216P1, RNF217, RNF220, RNF224, RNF227, RNF24, RNF25, RNF26, RNF31, RNF32, RNF32-DT,
RNF34, RNF38, RNF39, RNF4, RNF40, RNF41, RNF43, RNF44, RNF5, RNF6, RNF7, RNF8, RNFT1, RNFT1-DT, RNFT2, RNGTT, RNH1, RNMT, RNPC3, RNPC3-DT, RNPEP, RNPEPL1, RNPS1, RNU1-1, RNU1-38P,
RNU1-6P, RNU1-8P, RNU11, RNU12, RNU2-17P, RNU2-2, RNU2-37P, RNU2-63P, RNU4-1, RNU4-2, RNU4-41P, RNU4ATAC, RNU5A-1, RNU5A-8P, RNU5B-1, RNU5D-1, RNU5E-1, RNU5E-4P, RNU5F-1, RNU6-1, RNU6-1005P, RNU6-1025P, RNU6-1056P, RNU6-113P, RNU6-1244P,
RNU6-163P, RNU6-2, RNU6-237P, RNU6-323P, RNU6-430P, RNU6-431P, RNU6-433P, RNU6-653P, RNU6-7, RNU6-743P, RNU6-784P, RNU6-881P, RNU6-928P, RNU6-92P, RNU6-951P, RNU6-993P, RNU6-999P, RNU6ATAC, RNU7-1, RNU7-156P, RNU7-27P, RNVU1-1, RNVU1-14, RNVU1-15, RNVU1-19,
RNVU1-2, RNVU1-26, RNVU1-28, RNVU1-3, RNVU1-31, RNVU1-4, RNVU1-6, RNY1, RNY3, RO60, ROBO3, ROCK1, ROCK1P1, ROCK2, ROGDI, ROM1, ROMO1, ROPN1L, ROR1, ROR1-AS1, RORA, RORA-AS1, RP2, RP9, RP9P,
RPA1, RPA2, RPA3, RPAP1, RPAP2, RPAP3, RPE, RPEL1, RPF2, RPGR, RPH3A, RPH3AL, RPIA, RPL10, RPL10A, RPL10P15, RPL11, RPL12, RPL12P3, RPL13, RPL13A, RPL13P5, RPL14, RPL15, RPL17,
RPL17-C18orf32, RPL18, RPL18A, RPL19, RPL21, RPL22, RPL22L1, RPL23, RPL23A, RPL23AP21, RPL23AP5, RPL23AP7, RPL23AP79, RPL23AP8, RPL23AP82, RPL24, RPL26, RPL26L1, RPL26L1-AS1, RPL26P27, RPL27, RPL27A, RPL28, RPL29, RPL3,
RPL31, RPL31P25, RPL31P29, RPL32, RPL32P3, RPL34, RPL34-DT, RPL34P13, RPL35, RPL35A, RPL35AP17, RPL36, RPL36A, RPL36A-HNRNPH2, RPL36AL, RPL37, RPL37A, RPL37A-DT, RPL38, RPL39, RPL39L, RPL4, RPL41, RPL5, RPL6,
RPL7A, RPL7AP74, RPL7L1, RPL7L1P8, RPL8, RPL9, RPL9P14, RPL9P27, RPLP0, RPLP1, RPLP2, RPN1, RPN2, RPP14, RPP21, RPP25, RPP25L, RPP30, RPP38, RPP38-DT, RPP40, RPPH1, RPRD1A, RPRD1B, RPRD2,
RPRML, RPS10, RPS10-NUDT3, RPS11, RPS11P2, RPS12, RPS12P17, RPS13, RPS14, RPS15, RPS15A, RPS16, RPS17, RPS18, RPS19, RPS19BP1, RPS2, RPS20, RPS21, RPS21-DT, RPS23, RPS24, RPS25, RPS26, RPS27,
RPS27A, RPS27L, RPS28, RPS29, RPS3, RPS3A, RPS4X, RPS4XP16, RPS4Y1, RPS5, RPS6, RPS6KA1, RPS6KA2, RPS6KA3, RPS6KA4, RPS6KA5, RPS6KB1, RPS6KB2, RPS6KC1, RPS6P10, RPS7, RPS8, RPS9, RPSA, RPSAP31,
RPSAP48, RPTOR, RPUSD1, RPUSD2, RPUSD3, RPUSD4, RRAGA, RRAGB, RRAGC, RRAGC-DT, RRAS, RRBP1, RREB1, RRM1, RRM2, RRM2B, RRN3, RRN3P3, RRP1, RRP12, RRP15, RRP1B, RRP36, RRP7A, RRP7BP,
RRP8, RRS1, RSAD1, RSBN1, RSBN1L, RSF1, RSKR, RSL1D1, RSL24D1, RSPH14, RSPH3, RSPRY1, RSRC1, RSRC2, RSRP1, RSU1, RTBDN, RTBDN-AS1, RTCA, RTCB, RTEL1, RTEL1-TNFRSF6B, RTF1, RTF2, RTKN,
RTKN2, RTL10, RTL8A, RTL8C, RTN3, RTN4, RTN4IP1, RTTN, RUBCN, RUFY1, RUFY2, RUFY3, RUFY4, RUNDC1, RUNDC3A, RUNDC3B, RUSC1, RUSC1-AS1, RUSC2, RUSF1, RUSF1-DT, RUVBL1, RUVBL1-AS1, RUVBL2, RWDD1,
RWDD2A, RWDD2B, RWDD3, RWDD3-DT, RWDD4, RXFP3, RXFP4, RXRB, RYK, S100A1, S100A10, S100A11, S100A13, S100A14, S100A16, S100A2, S100A3, S100A4, S100A5, S100A6, S100P, S100PBP, SAA4, SAAL1, SAC3D1,
SACK1D, SACK1E, SACK1F, SACK1G, SACK1H, SACM1L, SACS, SAE1, SAFB2, SALL1, SALL2, SAMD10, SAMD11, SAMD13, SAMD3, SAMD4A, SAMD4B, SAMD8, SAMHD1, SAMM50, SAMTOR, SANBR, SAP130, SAP18, SAP30,
SAP30-DT, SAP30BP, SAP30BP-AS1, SAP30L, SAP30L-AS1, SAPCD2, SAR1A, SAR1B, SARAF, SARDH, SARM1, SARNP, SARS1, SARS2, SART1, SART3, SASH1, SASS6, SAT1, SAT1-DT, SAT2, SATB2, SATB2-AS1, SAV1, SAXO1,
SAXO2, SAXO4, SAXO5, SAYSD1, SBDS, SBDSP1, SBNO1, SBNO1-AS1, SBNO2, SC5D, SCAANT1, SCAF1, SCAF11, SCAF4, SCAF8, SCAI, SCAMP1, SCAMP1-AS1, SCAMP2, SCAMP3, SCAMP4, SCAMP5, SCAND1, SCAND3, SCAND3-AS1,
SCAP, SCAPER, SCARB1, SCARB2, SCARNA13, SCARNA16, SCARNA18B, SCARNA2, SCCPDH, SCD, SCFD1, SCFD2, SCG2, SCG3, SCG5, SCGN, SCIRT, SCLT1, SCLY, SCML1, SCN2A, SCN3B, SCN4B, SCN9A, SCNN1A,
SCNN1D, SCNN1G, SCO2, SCOC, SCP2, SCPEP1, SCRIB, SCRN1, SCRN2, SCRN3, SCRT1, SCTR-AS1, SCUBE1, SCUBE1-AS1, SCYL1, SCYL2, SCYL3, SDAD1, SDAD1P1, SDC1, SDC2, SDC4, SDCBP, SDCBP2, SDCCAG8,
SDE2, SDF2, SDF2L1, SDF4, SDHA, SDHAF1, SDHAF2, SDHAF3, SDHAP1, SDHAP2, SDHAP3, SDHB, SDHC, SDHD, SDK1, SDK2, SDR16C5, SDR39U1, SEC11A, SEC13, SEC14L1, SEC14L2, SEC14L5, SEC16A, SEC1P,
SEC22A, SEC22B, SEC22C, SEC23A, SEC23A-AS1, SEC23B, SEC23IP, SEC24A, SEC24B, SEC24B-AS1, SEC24C, SEC24D, SEC31A, SEC31B, SEC61A1, SEC61A2, SEC61B, SEC61G, SEC61G-DT, SEC62, SECISBP2, SECISBP2L, SECTM1, SEH1L, SEL1L,
SELENBP1, SELENOF, SELENOH, SELENOI, SELENOM, SELENOO, SELENOOLP, SELENOP, SELENOS, SELENOW, SEM1, SEMA3A, SEMA3B, SEMA3C, SEMA3F, SEMA3G, SEMA4B, SEMA4C, SEMA4G, SEMA6A, SEMA6C, SEMA7A, SENP1, SENP2, SENP3,
SENP5, SENP6, SENP7, SENP8, SEPHS1, SEPSECS, SEPTIN1, SEPTIN10, SEPTIN11, SEPTIN2, SEPTIN5, SEPTIN7, SEPTIN7-DT, SEPTIN7P13, SEPTIN7P2, SEPTIN7P9, SEPTIN8, SEPTIN9, SERAC1, SERBP1, SERF2, SERGEF, SERHL2, SERINC1, SERINC2,
SERINC3, SERINC4, SERINC5, SERP1, SERPINA1, SERPINA11, SERPINA3, SERPINA6, SERPINA7, SERPINB1, SERPINB5, SERPINB6, SERPINB8, SERPINB9, SERPIND1, SERPINF1, SERPINF2, SERPINH1, SERPINI1, SERPINI2, SERTAD1, SERTAD2, SERTAD3, SERTAD3-AS1, SESN1
